Organism: Homo sapiens
Source: Harmonizome dataset GO Biological Process Annotations
Set type: biological process
Association: gene-biological process associations from curated gene annotations
Measurement: association by literature curation

Genes (18):
- ABCA1 (ATP binding cassette subfamily A member 1)
- ABCA7 (ATP binding cassette subfamily A member 7)
- ACSL3 (acyl-CoA synthetase long chain family member 3)
- APOA1 (apolipoprotein A1)
- APOA2 (apolipoprotein A2)
- APOA5 (apolipoprotein A5)
- APOB (apolipoprotein B)
- APOC1 (apolipoprotein C1)
- APOC3 (apolipoprotein C3)
- APOE (apolipoprotein E)
- APOM (apolipoprotein M)
- BIN1 (bridging integrator 1)
- DGAT1 (diacylglycerol O-acyltransferase 1)
- FECH (ferrochelatase)
- PLAGL2 (PLAG1 like zinc finger 2)
- SNX9 (sorting nexin 9)
- SOAT1 (sterol O-acyltransferase 1)
- SOAT2 (sterol O-acyltransferase 2)

Gene set: protein-lipid complex assembly
The aggregation, arrangement and bonding together of proteins and lipids to form a protein-lipid complex. (Gene Ontology, GO_0065005)
Link: http://amigo.geneontology.org/amigo/term/GO:0065005
